# KXD1

Organism: Homo sapiens
Source: miEAA, NPInter mature

microRNAs (10):
- hsa-miR-193b-3p
- hsa-miR-204-5p
- hsa-miR-211-5p
- hsa-miR-30a-3p
- hsa-miR-30b-3p
- hsa-miR-30c-1-3p
- hsa-miR-30d-3p
- hsa-miR-30e-3p
- hsa-miR-378a-5p
- hsa-miR-505-3p
